Gene list: Metastatic Lung Carcinoma
Species: Homo sapiens
Database: Harmonizome dataset DisGeNET Gene-Disease Associations
Link: https://www.disgenet.org/browser/0/1/0/C4727087
Set type: disease
Association: gene-disease associations curated from genetic association studies
Measurement: genetic association by data aggregation from genome-wide association and other genetic association studies

Genes (10):
- CCDC6 (coiled-coil domain containing 6)
- CD274 (CD274 molecule)
- EGFR (epidermal growth factor receptor)
- F9 (coagulation factor IX)
- NKX2-1 (NK2 homeobox 1)
- PTCH1 (patched 1)
- RET (ret proto-oncogene)
- TAS2R38 (taste 2 receptor member 38)
- TPO (thyroid peroxidase)
- TTF1 (transcription termination factor 1)
